# Lung V2 (HLCA)-ann Level 2-Blood Vessels

Organism: Homo sapiens
Source: Enrichr library Azimuth 2023
Set type: marker genes of a cell type
Resource: https://azimuth.hubmapconsortium.org/

Genes (9):
NPDC1, SPARCL1, VWF, PECAM1, CLDN5, RAMP3, CLEC14A, AQP1, RAMP2
